# pheromone response MAPK cascade

Organism: Schizosaccharomyces pombe
Source: Gene Ontology annotations
Aspect: biological process
Evidence codes: IBA biological aspect of ancestor; IEA electronic annotation; IMP mutant phenotype; IPI physical interaction

A MAPK cascade containing at least the Fus3 MAP kinase. It starts with the activation of Ste20, a MAP4K, which activates Ste11, a MAP3K, which in turn activate Ste7, a MAP2K, which activates Fus3. The kinases in each tier phosphorylate and activate the kinases in the downstream tier. This MAPK cascade is triggered by a pheromone activating its G protein-coupled receptor, and results in cellular responses that lead to conjugation with cellular fusion.

Genes annotated directly (6):
- byr1 (MAP kinase kinase Byr1): involved in, IMP PMID:8196631; IMP PMID:8413241; IMP PMID:8443406; IEA
- byr2 (MAP kinase kinase kinase Byr2): involved in, IMP PMID:15713656; IMP PMID:8196631; IMP PMID:8443406; IMP PMID:9315645; 1 more
- rgs1 (G-protein-signaling regulator Rgs1): involved in, IMP PMID:10417652
- spk1 (MAP kinase Spk1): involved in, IMP PMID:15713656; IMP PMID:8196631; IMP PMID:8413241; IMP PMID:8443406; 1 more
- ste4 (MAPK cascade adaptor protein Ste4): involved in, IPI with byr2 PMID:41844616; IMP PMID:8816472; IMP PMID:9315645
- ste7 (meiosis specific arrestin family membrane adaptor Ste7): involved in, IPI with spk1 PMID:41844616

Identifier: GO:0071507
Synonyms: conjugation with cellular fusion, MAPKKK cascade; MAPK cascade involved in conjugation with cellular fusion; MAPKKK cascade involved in conjugation with cellular fusion
Parent terms: is a MAPK cascade; part of conjugation with cellular fusion
